Organism: Caenorhabditis elegans
Source: Gene Ontology annotations
Aspect: biological process
Evidence codes: IBA biological aspect of ancestor; IEA electronic annotation

Genes annotated directly (1):
- C29E4.10 (Putative galactocerebrosidase): involved in, IEA; IBA

GO term: galactosylceramide catabolic process
The chemical reactions and pathways resulting in the breakdown of galactosylceramides, any compound formed by the replacement of the glycosidic hydroxyl group of a cyclic form of galactose by a ceramide group.
Identifier: GO:0006683
Synonyms: galactosylceramide breakdown; galactosylceramide catabolism; galactosylceramide degradation
Parent terms: is a galactosylceramide metabolic process; is a galactolipid catabolic process; is a glycosylceramide catabolic process
